Organism: Homo sapiens
Source: Harmonizome dataset GO Molecular Function Annotations 2025
Set type: molecular function
Association: gene-molecular function associations from curated gene annotations
Measurement: association by literature curation

Genes (25):
ACKR2, ACKR3, ACKR4, CCR1, CCR2, CCR3, CCR5, CCR6, CCR7, CCR8, CCR9, CCRL2, CMKLR1, CNOT6, CX3CR1, CXCR1, CXCR2, CXCR3, CXCR4, CXCR5, CXCR6, GPR17, GPR35, GPR75, XCR1

Gene set: chemokine receptor activity
Combining with a chemokine, and transmitting the signal from one side of the membrane to the other to initiate a change in cell activity. Chemokines are a family of small chemotactic cytokines; their name is derived from their ability to induce directed chemotaxis in nearby responsive cells. All chemokines possess a number of conserved cysteine residues involved in intramolecular disulfide bond formation. Some chemokines are considered pro-inflammatory and can be induced during an immune response to recruit cells of the immune system to a site of infection, while others are considered homeostatic and are involved in controlling the migration of cells during normal processes of tissue maintenance or development. Chemokines are found in all vertebrates, some viruses and some bacteria. (Gene Ontology, GO_0004950)
Link: http://amigo.geneontology.org/amigo/term/GO:0004950
